Organism: Homo sapiens
Source: ChEA3 tissue library, breast
Content: genes co-expressed with the factor in samples of this tissue

Co-expressed genes (300):
TMX3, FMNL2, ZNF883, GPR180, SLC16A1, SLC18B1, RTTN, CD109, OSBP, RNF217, SLC6A15, STT3A, ATRN, ELOVL4, EOGT, LARS1, SNX19, MFN1, EXT2, DNAJB11, TMX2, TFRC, IL1RAP, BNC1, RAB3GAP2,
ZFP91, HEATR1, LRIG3, ZDHHC5, DSC2, KCTD9, SMYD2, USO1, PKN2, ATP13A3, ATP2A2, HSD17B12, ZMPSTE24, MID1, RECQL, PCDHGA7, AHNAK2, CLDN1, ALDH1L2, ADAM9, DEPDC7, ZRANB2, LAMP1, EFCAB7, USP24,
PIGN, TRMT11, BIVM-ERCC5, YAP1, RNF145, ELL2, FAS, YOD1, APP, DSC3, SKIC3, MBOAT2, UHRF2, PPP1R14C, PSME4, JRKL, DYRK3, PON2, GOPC, LIMA1, DSG3, LIG4, SEC63, ARV1, GLS,
PCDHGB4, KYAT3, IFNWP19, FNDC3B, LAMB3, LANCL1, SC5D, CYP39A1, IFNE, DZIP1, LIPK, ATP2C1, ZNF35, TM9SF2, UAP1, IARS2, FBXO30, NDFIP2, IPO9, LARGE2, TMED5, SERPINB8, GNB4, TRMT13, BPNT2,
L3MBTL3, ATAD1, CHST3, PLOD2, VPS26B, PRKDC, KCTD4, NDC1, ZBED4, QSER1, ZNF202, DSG2, SLFN12, RAP2A, FRRS1, DYNC2H1, YEATS2, DESI2, LIMK2, FAM135A, ZBED5, WDR26, MBTPS2, FASTKD1, FAT2,
COL4A6, UHMK1, CD46, POGLUT2, ROS1, SLC20A1, SACM1L, YTHDC2, ACLY, DST, PLCB4, MYO1E, LPCAT2, MSANTD4, THSD1, PLA2G4A, ENTPD7, FNTA, MFAP3, FBXO38, NCK1, FAN1, EPRS1, CEP170, SERPINB5,
TGFBI, LRRC40, PNLIPRP3, CHORDC1, SLC35F2, LUZP1, SIGMAR1, EGLN1, CAMSAP2, ENAH, DCBLD1, ERC1, TCP11L1, TFB2M, TMEM139, C22orf23, HSPA4L, GJB5, NFRKB, STARD4, MAK16, IGF2R, LTBP1, ERCC6, TSLP,
RANBP6, FAM114A2, DNAJC3, MTAP, NCR3LG1, UTP25, BIVM, SLC36A4, RAET1G, C1orf74, COL17A1, ITGA6, ZSCAN23, HMGCR, CNTN3, PPP4R1, RASAL2, GM2A, CLCA2, CDH13, ATP1B3, SLC6A11, TLCD3A, TUSC3, ITGB6,
GART, INTS7, SGMS2, NDUFS2, LAMC2, DNER, MRPL32, SERPINE2, CTSV, RP11-219A15.1, SLC25A27, C21orf91, OXSR1, CUL5, CLINT1, TRAPPC11, ADAM21, NF1, PRKCI, ZW10, LAMA3, PAM, TMEM237, COPA, TNFRSF10D,
DSP, SRPRA, RAB38, GLT8D1, TLL1, KLF5, CENPF, TENM2, SLC16A2, IPO7, TENM3, URB1, FXR1, ZFYVE9, RPS6KC1, TMEM181, NCAPD3, PERP, CIAO2AP2, RIC1, PRNP, PFKFB2, FBXO28, G3BP1, CKMT1A,
CTSC, ABCB10, SLC39A14, PDIA5, SCPEP1, UTP20, TNFAIP1, BLCAP, GFM1, GGH, DSE, KDSR, NRG1, FERMT1, NIPAL4, ZNF770, FLRT3, ERLEC1P1, KANK1, NECTIN1, DDX21, NRDC, MCC, CDH3, URB2,
UCK2, ATP10D, EXTL2, AHCTF1, LTN1, YAE1, C5orf24, PTGFRN, DNM1L, STRAP, CERS3, CTAGE4, SLC35D1, ENTPD4, RP11-453E17.3, PAFAH1B1, LAMP2, DLAT, SAMD8, CRYBG3, UBA6, AASDHPPT, MALT1, NDST1, SPRTN

Transcription factor: ZNF300 (zinc finger protein 300)
